# Impaired insulin secretion

Organism: Homo sapiens
Source: DisGeNET, all sources
Class: Disease or Syndrome

Score below 0.1, mostly text-mined (88):
TCF7L2 GCG INS ABCC8 CDKAL1 GCK HNF4A INSR AKT1 CACNA1E HHEX IL1RN PDX1 MTNR1B PAX6 PCSK1 RIT2 SFRP4 TFB1M SLC30A8 ABCA1 AKT2 ALOX5 BTC CAMP
CDK8 CFTR DBP DPP4 E2F1 PTK2B G6PD GATA6 GIP GLP1R IAPP IDE IL1B IL6 KCNQ1 KRT16 LEP LGALS3 LRP1 NFE2L2 NFIL3 PAEP PBX1 ENPP1 PFKM
PKD1 PON1 POR PREP PRL RBP4 REST SLC5A2 SMARCA4 SPARC TCF7 TFAM TPD52 UCHL1 UCP2 NR1H2 VDR SOCS2 KAT2B LDB1 CAPN10 PHLPP1 TARDBP SLC39A14 MYRIP
PTPN22 SIDT2 SLC30A10 G6PC2 SLC2A11 EHMT1 SLC2A10 TMEM163 ZRANB3 SORCS1 TAAR1 SLC39A5 ZGLP1

UMLS: C0948379
